Organism: Homo sapiens
Source: miEAA, miRPathDB GO Biological process mature

microRNAs (4):
hsa-miR-199a-5p hsa-miR-203a-3p hsa-miR-223-3p hsa-miR-490-5p

microRNA set: regulation of microglial cell activation
